Gene list: Lung NCI-H460 BTO:0002207 P003381
Species: Homo sapiens
Database: Enrichr library ProteomicsDB 2020
Set type: proteins with high abundance in a cell line or tissue by mass spectrometry
Resource: https://www.proteomicsdb.org/

Genes (392):
ABCB6, ABCC1, ABCG2, ACADVL, ACOT13, ACP6, ACSL3, ACSL4, ADAM15, ADAT1, AGPS, AGR2, AHDC1, AIFM1, AKR1B1, AKR1B10, AKR1C2, AKR1C3, AKR1D1, ALAS1, ALDH18A1, ALDH1L2, ALDH3A1, ALDH3A2, ALDH3B1,
ANKRD17, ANP32A, ANP32B, ANP32E, ANTXR1, APEX1, APMAP, ARHGAP39, ARL2BP, ARL6IP1, ASPH, ATP2A2, ATP2B3, ATP5PO, ATP6AP2, BAHD1, BARD1, BCL11B, BCOR, BRI3BP, BRPF3, BSG, C9orf43, CA12, CACYBP,
CAND1, CANX, CASZ1, CBFA2T2, CCNL1, CCPG1, CD81, CENPS, CES1, CHCHD5, CHD1L, CHP1, CHST14, CISD2, CISD3, CKAP4, CLDN4, CLPX, CNPY2, CNTN1, COL5A2, COX20, COX5A, CPD, CPNE2,
CPS1, CREG1, CS, CSPP1, CTSC, CTSL, CYB5A, CYCS, DARS2, DEGS1, DENND1A, DEPDC7, DESI2, DLD, DNAJC15, DNLZ, DOLK, DOT1L, ECE1, EDEM3, EIF1, EIF1AY, EIF1B, ELOB, EMC9,
EMP3, ENDOG, ENO3, EPB41L3, EPDR1, EPHX1, ETFA, ETFB, EVI5, FAAP100, FASTKD2, FASTKD3, FASTKD5, FBXO11, FCER1G, FDX1, FH, FIRRM, FKBP11, FLVCR1, FXN, FYCO1, FZD6, G6PD, GALC,
GALNT2, GANAB, GATC, GCLC, GCLM, GLA, GLCE, GLIPR1, GLRX2, GLRX5, GNB1, GNG10, GNPAT, GOLIM4, GOT2, GPAT3, GPD2, GPX8, GRPEL2, GSR, GSTM1, GSTM3, GTF2IRD1, HACD3, HADH,
HEATR3, HEXIM1, HMGB3, HMOX1, HPCAL1, HPDL, HSD17B10, HSD17B12, HSD17B4, HSP90AA1, HSP90AA5P, HSP90B1, HSPA9, HSPB6, HSPD1, HTATIP2, HVCN1, IARS2, IFRD1, IGF2R, ISCA1, ITGB8, ITPRIP, KATNB1, KCTD14,
KDM6A, KHSRP, KIAA0513, KIFC3, KPNB1, KRTCAP2, KTN1, KYNU, LAMA1, LARP6, LBR, LMAN2, LMTK2, LONP1, LONP2, LRPPRC, LRRC59, LYRM7, LYST, MAN1B1, MAN2A1, MANBAL, MANSC1, MAPK15, MCAM,
ME1, MEST, METTL1, MFF, MGAT5, MGST1, MIPEP, MMAB, MOGS, MPC1, MPDU1, MPZL1, MRPL27, MT-ATP6, MTHFD2, MYOF, NAMPT, NAXE, NCAM1, NCSTN, NDEL1, NDUFA6, NDUFAF3, NDUFAF5, NDUFB9,
NDUFS3, NDUFS6, NENF, NFU1, NLN, NME3, NPM3, NQO1, NRCAM, NT5DC3, NUDT19, NUDT21, NUP155, ORMDL2, OSTC, P3H2, P3H4, PAM16, PAPSS2, PCNA, PDE12, PDE3B, PDE4DIP, PDZD11, PFAS,
PGD, PGRMC1, PHF12, PHF21A, PIGG, PIGT, PIK3C2G, PITPNM1, PLA2G4A, PLP2, PLXNA2, PNPT1, POLDIP2, POLI, POLR1H, POP5, POP7, POR, PPA2, PPIF, PPM1G, PRDX3, PRDX4, PRDX6, PROCR,
PROX1, PSENEN, PSME3, PTGES, PTGES3, PTGR1, PUS7, PXMP2, PYCR2, QSOX2, RAB10, RAB14, RAB34, RAB39A, RAB3A, RAB3B, RAB3D, RAB7A, REST, RGL2, RHOB, RMDN3, RNF185, RNPEP, RPN1,
RPP14, RPP25, SCARB1, SCCPDH, SCO1, SELENOI, SENP6, SFXN1, SHMT2, SHPRH, SIGMAR1, SIK2, SKP2, SLC16A3, SLC1A5, SLC25A11, SLC25A13, SLC25A15, SLC25A3, SLC25A5, SLC25A6, SLC39A8, SLC3A2, SLC44A1, SLC5A6,
SLC6A6, SNCG, SND1, SNX14, SREBF2, SRXN1, SS18L2, SSBP1, SSR4, STARD13, SUMO1, SUPT6H, SUPV3L1, SYNJ2BP, TAB3, TACO1, TALDO1, TBC1D8B, TBX3, TFB2M, TFRC, THAP2, THEM4, TIMCC, TIMM17A,
TIMM22, TIMM50, TKT, TLCD1, TM4SF1, TMCO1, TMED9, TMEM214, TMEM223, TMEM33, TMPO, TMTC3, TMX1, TNPO1, TNRC18, TNRC6C, TPCN1, TRAP1, TRERF1, TRMT112, TRMT5, TTC13, TTC21B, TTN, TUSC3,
TXN, TXNRD1, UBA1, UGDH, UQCC4, USP40, UTP25, VDAC1, VDAC2, VMA21, WRAP73, XIRP2, XRCC5, XRCC6, ZBTB2, ZFHX3, ZMYM2
